# duodenum disease

Organism: Caenorhabditis elegans
Source: Alliance of Genome Resources disease annotations
Evidence codes: IEA electronic annotation

An intestinal disease that is located in the duodenum.

Associated genes (1):
- trpa-1 (Ion transport domain-containing protein;Transient receptor potential cation channel subfamily A member 1 homolog): implicated via orthology, IEA based on Trpa1 (Rno)

Further genes annotated to more specific terms (81):
aco-1, adah-1, ced-3, ced-9, cle-1, cri-2, ctl-1, ctl-2, ctl-3, cyp-23A1, cyp-33A1, cyp-33B1, cyp-33C1, cyp-33C11, cyp-33C12, cyp-33C2, cyp-33C3, cyp-33C4, cyp-33C5, cyp-33C6, cyp-33C7, cyp-33C8, cyp-33C9, cyp-33D1, cyp-33D3,
cyp-33E1, cyp-33E2, cyp-34A1, cyp-34A10, cyp-34A2, cyp-34A5, cyp-34A6, cyp-34A7, cyp-34A8, cyp-34A9, cyp-35A1, cyp-35A2, cyp-35A3, cyp-35A4, cyp-35A5, cyp-35B1, cyp-35B2, cyp-35B3, cyp-35C1, cyp-35D1, cyp-36A1, dach-1, daf-12, daf-16, daf-2,
dbl-1, ensh-1, F25D1.3, gsr-1, K03B8.6, let-23, let-756, mpk-1, nhr-48, ntc-1, ntr-1, ntr-2, ocr-1, ocr-4, osm-9, pbs-1, pole-1, rme-2, smf-1, smf-3, srp-2, srp-6, srp-7, srp-8, sta-1,
zig-10, zmp-2, zmp-3, zmp-5, zmp-6, zoo-1

Identifier: DOID:4072
Synonyms: duodenal disease; duodenal diseases; duodenum disorder
Parent terms: is a intestinal disease
Child terms with annotated genes: peptic ulcer disease (80); Duodenal Neoplasms (1)
